# endopeptidase Clp complex (GO:0009368)

Organism: Homo sapiens
Source: miEAA, GO Annotations indirect mature

microRNAs (53):
hsa-let-7b-5p, hsa-miR-1265, hsa-miR-128-3p, hsa-miR-1343-3p, hsa-miR-193b-5p, hsa-miR-197-3p, hsa-miR-1976, hsa-miR-204-3p, hsa-miR-3116, hsa-miR-3155a, hsa-miR-3155b, hsa-miR-3170, hsa-miR-3690, hsa-miR-4269, hsa-miR-4325, hsa-miR-4438, hsa-miR-4453, hsa-miR-4511, hsa-miR-4538, hsa-miR-4638-3p, hsa-miR-4646-5p, hsa-miR-4662a-5p, hsa-miR-4676-5p, hsa-miR-4716-5p, hsa-miR-4722-3p,
hsa-miR-4740-3p, hsa-miR-4747-5p, hsa-miR-4793-3p, hsa-miR-484, hsa-miR-5089-5p, hsa-miR-5196-5p, hsa-miR-5680, hsa-miR-575, hsa-miR-615-3p, hsa-miR-617, hsa-miR-619-5p, hsa-miR-6504-3p, hsa-miR-6506-5p, hsa-miR-661, hsa-miR-6715b-5p, hsa-miR-6727-3p, hsa-miR-6742-3p, hsa-miR-6747-3p, hsa-miR-6768-5p, hsa-miR-6778-3p, hsa-miR-6783-3p, hsa-miR-6804-3p, hsa-miR-6852-5p, hsa-miR-6855-5p, hsa-miR-6858-3p,
hsa-miR-6890-5p, hsa-miR-7151-3p, hsa-miR-939-3p
